# skin ridges

Organism: Mus musculus
Source: Mouse Genome Informatics, Mammalian Phenotype annotations of single-gene genotypes

long raised strips of skin, usually aligned to the proximal-distal axis

Genes whose perturbation gives this phenotype (1):
- Hr (Hr, lysine demethylase and nuclear receptor corepressor): Hr<rh>/Hr<rh>

Identifier: MP:0001210
Parent terms: is a abnormal skin appearance
